sporadic breast cancer
Drosophila melanogaster, Alliance of Genome Resources disease annotations

A breast carcinoma that occurs in people who do not have a family history of that cancer or an inherited change in their DNA that would increase their risk for that cancer.

Identifier: DOID:8029
Parent terms: is a breast carcinoma
Evidence codes: IEA electronic annotation

Associated genes (5):
- CG7560 (uncharacterized protein): implicated via orthology, IEA based on MTHFR (Hsa)
- eg (eagle): implicated via orthology, IEA based on ESR1 (Hsa)
- Mlh1 (Mlh1): implicated via orthology, IEA based on MLH1 (Hsa)
- Phb1 (Prohibitin 1): implicated via orthology, IEA based on PHB1 (Hsa)
- Pten (Phosphatase and tensin homolog): implicated via orthology, IEA based on PTEN (Hsa)
